microRNA set: SRP-dependent cotranslational protein targeting to membrane (GO:0006614)
Species: Mus musculus
Database: miEAA, GO Annotations indirect mature

microRNAs (12):
- mmu-miR-329-3p
- mmu-miR-466i-3p
- mmu-miR-3473d
- mmu-miR-425-5p
- mmu-miR-301b-3p
- mmu-miR-466f-5p
- mmu-miR-15a-5p
- mmu-miR-466f
- mmu-miR-34b-5p
- mmu-miR-362-3p
- mmu-miR-26a-5p
- mmu-miR-674-5p
